# RNA uridylyltransferase activity

Organism: Xenopus laevis
Source: Gene Ontology annotations
Aspect: molecular function
Evidence codes: IEA electronic annotation

Catalysis of the reaction: UTP + RNA(n) = diphosphate + RNA(n+1).

Genes annotated directly (1):
- tut7.L (terminal uridylyl transferase 7 L homeolog): enables, IEA

Identifier: GO:0050265
Synonyms: poly(U) polymerase activity; polynucleotide uridylyltransferase activity; UTP:RNA uridylyltransferase activity
Parent terms: is a uridylyltransferase activity; is a catalytic activity, acting on RNA
